# GO0031527 filopodium membrane

Organism: Homo sapiens
Source: miEAA, miRWalk GO mature

microRNAs (32):
hsa-miR-155-5p, hsa-miR-3615, hsa-miR-610, hsa-miR-132-3p, hsa-miR-133a-3p, hsa-miR-192-5p, hsa-let-7a-5p, hsa-miR-193b-3p, hsa-miR-122-5p, hsa-miR-34a-5p, hsa-miR-9-5p, hsa-miR-484, hsa-miR-26b-5p, hsa-miR-10a-5p, hsa-miR-215-5p, hsa-miR-21-5p, hsa-miR-30a-5p, hsa-miR-615-3p, hsa-miR-330-5p, hsa-miR-148b-3p, hsa-miR-124-3p, hsa-miR-324-5p, hsa-let-7b-5p, hsa-miR-1-3p, hsa-miR-183-5p,
hsa-miR-363-3p, hsa-miR-200c-3p, hsa-miR-181a-5p, hsa-miR-26a-5p, hsa-miR-103a-3p, hsa-miR-128-3p, hsa-miR-1229-3p
